GO term: mitochondrial transport
Species: Candida albicans SC5314
Database: Gene Ontology annotations
Description: Transport of substances into, out of or within a mitochondrion.
Identifier: GO:0006839
Parent terms: is a intracellular transport
Child terms with annotated genes: mitochondrial transmembrane transport (26); mitochondrial protein import pathway (26)
Aspect: biological process
Evidence codes: IBA biological aspect of ancestor

Genes annotated directly (1):
- CRC1 (carnitine:acyl carnitine antiporter): involved in, IBA

Further genes annotated to more specific terms (34):
TIM13, TOM70, TIM23, PAM17, TIM10, CAALFM_C701690WA, TIM44, FMP28, TIM17, CAALFM_C402080WA, YMC2, HSP60, TIM9, TOM20, TIM50, CAALFM_C500350CA, MDJ2, ARG11, MGE1, TOM40, TOM22, PAM18, CAALFM_C302620CA, CAALFM_C100460WA, CAALFM_CR08610WA,
PAM16, MIA40, CAALFM_CR04920WA, TIM12, TIM22, TOM7, CAALFM_C109470CA, YMC1, TIM21
